gastric cancer cell line
Homo sapiens, TISSUES (Jensen lab), knowledge channel; confidence from 1 to 5

Identifier: BTO:0000787
Parent terms: is a gastric cell line
Child terms with annotated genes: gastric adenocarcinoma cell line (15)
Aspect: BrendaTissueOBO

Genes annotated directly: confidence 4, UniProtKB-RC (15):
- BRI3 (brain protein I3)
- CNPY2 (canopy FGF signaling regulator 2)
- EMCN (endomucin)
- LGALS3 (galectin 3)
- NAA15 (N-alpha-acetyltransferase 15, NatA auxiliary subunit)
- PLAAT4 (phospholipase A and acyltransferase 4)
- PPHLN1 (periphilin 1)
- PQBP1 (polyglutamine binding protein 1)
- PRSS1 (serine protease 1)
- RARRES2 (retinoic acid receptor responder 2)
- RRP7A (ribosomal RNA processing 7 homolog A)
- TACC1 (transforming acidic coiled-coil containing protein 1)
- TMCO1 (transmembrane and coiled-coil domains 1)
- UBE2E3 (ubiquitin conjugating enzyme E2 E3)
- VMA12 (vacuolar ATPase assembly factor VMA12)
